GO term: hypotonic response
Species: Arabidopsis thaliana
Database: Gene Ontology annotations
Description: Any process that results in a change in state or activity of a cell or an organism (in terms of movement, secretion, enzyme production, gene expression, etc.) as a result of detection of, or exposure to, a hypotonic environment, i.e. an environment with a lower concentration of solutes than the organism or cell.
Identifier: GO:0006971
Synonyms: hypo-osmotic response
Parent terms: is a response to osmotic stress
Child terms with annotated genes: hypotonic salinity response (2)
Aspect: biological process
Evidence codes: IDA direct assay; IEP expression pattern

Genes annotated directly (1):
- BZIP53 (basic region/leucine zipper motif 53): involved in, IEP PMID:15047879; IDA PMID:16810321

Further genes annotated to more specific terms (2):
- MPK4 (MAP kinase 4)
- SOS3 (Calcium-binding EF-hand family protein)
